Organism: Drosophila melanogaster
Source: FlyBase phenotype annotations (phenotypic class, or the anatomical structure affected)

Genes whose perturbation gives this phenotype (5):
- ptc (patched): ptc<4> PMID:7854456
- Pka-C1 (Protein kinase, cAMP-dependent, catalytic subunit 1): Pka-C1<01272> PMID:7854456; Pka-C1<B3> PMID:7867062; Pka-C1<k08918> PMID:7854456
- ss (spineless): ss<UAS.A5> PMID:9573046
- hh (hedgehog): hh<αTub84B.PB> PMID:8145818
- Su(H) (Suppressor of Hairless): Su(H)<2> PMID:9806911

Further genes annotated to more specific terms (4):
- kis (kismet)
- Pcl (Polycomblike)
- Ubx (Ultrabithorax)
- ph-d (polyhomeotic distal)

Phenotype: leg anterior compartment
Parts of the adult leg which develop from the anterior compartment of the leg disc.
Identifier: FBbt:00111564
Parent terms: is a compartment; part of leg
Child terms with annotated genes: prothoracic leg anterior compartment (1); mesothoracic leg anterior compartment (2); metathoracic leg anterior compartment (3)
